ZNF3 (zinc finger protein 3)
Homo sapiens, ChEA3 tissue library, all tissues

Content: genes co-expressed with the factor in samples of this tissue

Co-expressed genes (300):
SMCO2 AC005363.9 ASNSP4 HOXC4 RP11-425L10.1 PIN4P1 AC008065.1 TUBB4AP1 RPS7P13 CCT5P2 RP11-192C21.1 SAP18P2 HOXA4 INO80E PDCD5P2 TXNP1 AC108059.1 NACAP8 ALKBH4 AC083863.5 RPL35P8 GAPDHP37 RP11-613M5.1 RPS4XP9 RP11-158M2.6
TIMM8AP1 PSMC1P5 GLRX2 CILP2 RP11-560I19.2 RP11-436M15.1 RPL36AP6 RPL10AP5 DNAJC25-GNG10 RPS7P1 RP11-398J16.1 CTB-54O9.9 RPL19P11 RPL3P4 NDUFAB1 RP11-96L14.7 RPL36AP48 CTC-550B14.1 RPL6P7 CHCHD1 TPT1P10 RPL7AP33 RP11-277B15.1 RPL3P8 AC016739.2
NME2P1 ZNF517 COA6 ISL2 AC097713.5 RP11-33A14.3 AC007618.3 RP11-83M16.3 TRIP6 RPL17P22 EMC3-AS1 RWDD4P1 AC011933.2 MRPL14 RP1-52D1.1 UQCRH RPL36AP13 SNRPA1 MTND1P23 RP11-692N5.2 RPL6P21 RPL6P25 RP11-644F5.15 AC018463.4 RP11-36C20.1
RP11-229A12.2 RP11-734E19.1 RP11-1042B17.1 HMGB1P26 CTB-63M22.1 BTF3P5 AVEN MTHFS RP11-861E21.3 BOLA2B AC105399.2 RWDD4P2 RPL36AP29 NDUFS6 PDCD5 DLX4 FAM216A NACA3P NAA10 RPS26P56 UQCC6 NME2 RWDD1 RP11-25H11.1 CH507-42P11.1
RPS6P16 RPL29P7 RPS7 PPIAP33 NDUFB10 BCL2L2-PABPN1 COPRS RPL36AP51 GAPDHP60 PET100 CTNS TUBB3P1 RPS4XP1 RP5-827C21.1 RPL32P34 RPS28P7 POLR2E UBE2SP2 ZNF771 RP11-452G18.2 RPS2P24 MRPS24 CTD-3214H19.12 RP11-277I20.3 RPS21P4
RPS13P2 MRPS15 TBX1 DNPH1 FSCN3 AC004057.1 GSC RP11-218F4.2 RP9 TIMM23 RPS6P20 RPS4XP20 RP11-163E9.1 NT5C3B MRPL21 IGHVII-30-43 PIN4 EBNA1BP2 RPL23AP93 AC104843.3 RP3-445O10.1 ATP5PFP1 RPS5P3 RPL17P25 NSMCE3
AC006445.6 EMC6 RAMACL RPS7P8 MZT2A KRT18P51 RP11-302B13.1 GNGT1 RPL13AP5 RPSAP5 TLDC2 RP11-685B14.1 LIMK1 RPS8 RP11-216N21.2 UQCRBP1 CTD-2013N17.1 HEBP2 RP11-1072C15.1 RP11-214N15.5 UBE2Q2P6 TXNL4A RPL7AP3 RPS10P2 WDR77
ODAD2 ENPP7P8 KLHL23 MRPS34 NDUFC2-KCTD14 RP11-466H18.1 RP5-1057J7.1 RP11-345J13.1 RP11-219G10.1 RPL23AP17 EDF1 RPS10P3 ABC13-47656900H15.1 RP11-941H19.1 CH507-9B2.9 CTD-2574D22.6 COX5B RNASEH2A CTD-2248H3.1 RPL23AP43 RPL36AP26 AMPH KB-1683C8.1 HSPB1P1 AC079834.1
SNRPF RPL19P20 UQCR11 MRPL34 TIMM13 RPSAP43 POP7 HNRNPA1P20 CIAO2A AC104651.2 RP11-352E6.2 RPS2P55 RP5-1106E3.1 AS3MT CMTM8 RPRML RP5-1099D15.1 LYLDT1 RPS12P5 NUDT1 RPS19BP1 RP11-19G24.1 MT-ND1 MAP7D3 NANOGNB
MRPL52 RP3-476K8.4 RP11-434D2.9 RPL23AP75 UQCRQ RPL24P2 RP11-454H13.1 FAU RPL5P11 RPS26P47 RP11-448G4.2 RPS12P23 TTLL10 UPP1 RPL36AP43 GRHPR NDUFAF3 RP11-889L3.4 DCTPP1 RPS12P27 ATP5MC1 RPS15 RPS7P4 GINS3 RPL37A
RP11-79E3.1 RPS4XP6 RP11-983G14.3 UBA52P3 RP11-570P14.1 SEC14L4 RPL36A PPP1R14BP3 RPL37P23 RPL5P29 ATP5IF1 RPL23AP65 RPL23 RP3-337H4.6 GPKOW SKA3 ITPRIPL1 RPS20P24 GPN3 SRM RP1-99E18.2 CTC-329H14.1 CTD-2515H24.1 DUT ATPSCKMT
RPS2 RP11-151H2.3 SIDT1 HPRT1 CHCHD2 COA4 AC002075.4 EMC8 PLPP2 AC008759.1 RP11-113C12.2 RPL5P25 RPS4XP19 RP11-254G11.1 HAUS2 NUDT10 OVOS2P RP11-571F15.3 CTD-2311A18.1 NBEAP3 SAP30 RP11-179H18.5 DHX16 RPS12P26 TIMM29
